# DIAMOND-BLACKFAN ANEMIA

Organism: Homo sapiens
Source: Enrichr library ClinVar 2025
Set type: genes associated with a disease
Resource: https://www.ncbi.nlm.nih.gov/clinvar/

Genes (21):
GATA1, POLR3A, RPL11, RPL15, RPL19, RPL26, RPL27, RPL35A, RPL5, RPS10, RPS10-NUDT3, RPS17, RPS19, RPS20, RPS24, RPS26, RPS28, RPS29, RPS7, TP53, TSR2
